# GOBP_REGULATION_OF_NITRIC_OXIDE_CGMP_MEDIATED_SIGNAL_TRANSDUCTION

Organism: Homo sapiens
Source: MSigDB 2026.2.Hs, GO biological process

regulation of nitric oxide-cGMP mediated signal transduction

Members (6):
DDAH1 KDR NOS3 SCARB1 THBS1 VEGFA

Exact source: GO:0141149
